Organism: Homo sapiens
Source: MSigDB 2026.2.Hs, GO biological process

Members (8):
- ADGRV1 (adhesion G protein-coupled receptor V1)
- CAPN1 (calpain 1)
- CAPN3 (calpain 3)
- CAPN7 (calpain 7)
- CARD8 (caspase recruitment domain family member 8)
- CASP8 (caspase 8)
- NLRP1 (NLR family pyrin domain containing 1)
- TMPRSS6 (transmembrane serine protease 6)

Set: GOBP_SELF_PROTEOLYSIS
self proteolysis
Exact source: GO:0097264
